regulation of neuronal synaptic plasticity (GO:0048168)
Rattus norvegicus, miEAA, GO Annotations indirect mature

microRNAs (5):
rno-miR-124-3p, rno-miR-132-3p, rno-miR-139-5p, rno-miR-200a-3p, rno-miR-290
